interleukin-16 binding
Homo sapiens, Gene Ontology annotations

Binding to interleukin-16.

Identifier: GO:0042011
Synonyms: IL-16 binding
Parent terms: is a cytokine binding
Aspect: molecular function
Evidence codes: IPI physical interaction

Genes annotated directly (1):
- CD4 (CD4 molecule): enables, IPI with IL16 PMID:24942581
